Organism: Homo sapiens
Source: Harmonizome dataset CTD Gene-Chemical Interactions
Set type: chemical
Association: gene-chemical associations by manual literature curation
Measurement: association by literature curation

Genes (40):
- ACP1 (acid phosphatase 1)
- AKAP4 (A-kinase anchoring protein 4)
- ALB (albumin)
- ARHGDIB (Rho GDP dissociation inhibitor beta)
- COPS8 (COP9 signalosome subunit 8)
- COX5A (cytochrome c oxidase subunit 5A)
- CSK (C-terminal Src kinase)
- CUTA (cutA divalent cation tolerance homolog)
- CYP11A1 (cytochrome P450 family 11 subfamily A member 1)
- DDT (D-dopachrome tautomerase)
- EFHD2 (EF-hand domain family member D2)
- FHIT (fragile histidine triad diadenosine triphosphatase)
- FTH1 (ferritin heavy chain 1)
- GLOD4 (glyoxalase domain containing 4)
- GMFG (glia maturation factor gamma)
- GSK3A (glycogen synthase kinase 3 alpha)
- GSK3B (glycogen synthase kinase 3 beta)
- IDO1 (indoleamine 2,3-dioxygenase 1)
- IFT20 (intraflagellar transport 20)
- IMPA1 (inositol monophosphatase 1)
- IRS1 (insulin receptor substrate 1)
- KRT10 (keratin 10)
- KRT14 (keratin 14)
- KRT16 (keratin 16)
- LHB (luteinizing hormone subunit beta)
- NTAN1 (N-terminal asparagine amidase)
- PARK7 (Parkinsonism associated deglycase)
- PDPK1 (3-phosphoinositide dependent protein kinase 1)
- PEBP1 (phosphatidylethanolamine binding protein 1)
- PITPNA (phosphatidylinositol transfer protein alpha)
- PPARA (peroxisome proliferator activated receptor alpha)
- PPARG (peroxisome proliferator activated receptor gamma)
- PSMF1 (proteasome inhibitor subunit 1)
- RANBP1 (RAN binding protein 1)
- STAR (steroidogenic acute regulatory protein)
- STMN1 (stathmin 1)
- THRA (thyroid hormone receptor alpha)
- UBE2N (ubiquitin conjugating enzyme E2 N)
- UQCRH (ubiquinol-cytochrome c reductase hinge protein)
- YWHAE (tyrosine 3-monooxygenase/tryptophan 5-monooxygenase activation protein epsilon)

Gene list: perfluorododecanoic acid
Link: http://ctdbase.org/detail.go?type=chem&acc=C522391
